Organism: Xenopus tropicalis
Source: Gene Ontology annotations
Aspect: biological process
Evidence codes: IBA biological aspect of ancestor

Genes annotated directly (1):
- metrnl: involved in, IBA

GO term: positive regulation of brown fat cell differentiation
Any process that increases the rate, frequency, or extent of brown fat cell differentiation. Brown fat cell differentiation is the process in which a relatively unspecialized cell acquires specialized features of a brown adipocyte, an animal connective tissue cell involved in adaptive thermogenesis. Brown adipocytes contain multiple small droplets of triglycerides and a high number of mitochondria.
Identifier: GO:0090336
Parent terms: is a positive regulation of fat cell differentiation; is a regulation of brown fat cell differentiation
Regulates: positively regulates brown fat cell differentiation
